# calcineurin-mediated signaling

Organism: Caenorhabditis elegans
Source: Gene Ontology annotations
Aspect: biological process
Evidence codes: IBA biological aspect of ancestor; IEA electronic annotation

Any intracellular signal transduction in which the signal is passed on within the cell by activation of a transcription factor as a consequence of dephosphorylation by Ca(2+)-activated calcineurin. The process begins with calcium-dependent activation of the phosphatase calcineurin. Calcineurin is a calcium- and calmodulin-dependent serine/threonine protein phosphatase with a conserved function in eukaryotic species from yeast to humans. In yeast and fungi, calcineurin regulates stress signaling and cell cycle, and sporulation and virulence in pathogenic fungi. In metazoans, calcineurin is involved in cell commitment, organogenesis and organ development and immune function of T-lymphocytes. By a conserved mechanism, calcineurin phosphatase activates fungal Crz1 and mammalian NFATc by dephosphorylation and translocation of these transcription factors to the nucleus to regulate gene expression.

Genes annotated directly (2):
- cnb-1 (EF-hand domain-containing protein;Protein phosphatase 2B regulatory subunit cnb-1): involved in, IBA
- tax-6 (Serine/threonine-protein phosphatase 2B catalytic subunit): involved in, IEA; IBA

Identifier: GO:0097720
Synonyms: calcineurin-mediated signalling
Parent terms: is a calcium-mediated signaling
